NAC017 binding targets
Arabidopsis thaliana, Plant Cistrome DAP-seq (O'Malley et al. 2016)

Family: NAC
Product: NAC domain containing protein 17
GEO sample: GSM1925542
Assay: DAP-seq on PCR-amplified, unmethylated leaf genomic DNA
Peaks: 11941
Target rule: peak summit from 1,000 bp upstream to 200 bp downstream of the gene start

Genes with a peak near their start (3164):
3xHMG-box2, 5PTase12, A/N-InvD, AAP8, ABCA3, ABCA7, ABCA8, ABCB20, ABCC10, ABCC14, ABCC15, ABCE1, ABCE2, ABCG26, ABCG28, ABCG31, ABCG39, ABCG4, ABCI10, ABCI12, ABCI17, ABCI19, ABCI9, ABI4, ABO5,
ACD1-LIKE, ACHT3, ACP4, ACR8, ACS11, ACS2, ADR1-L1, ADR1-L2, ADSS, AFP2, AGL103, AGL26, AGL30, AGL51, AGL56, AGL78, AGL83, AGL93, AGO2, AGO3, AGO5, AGP10, AGP11, AGP13, AGP18,
AGP19, AGP2, AGP5, AGP7, AGP9, AIL5, AIP3, AIRP2, ALAAT2, ALB4, ALDH3H1, ALE2, ALF4, ALG3, AMSH2, AMT1;2, AMT1;3, AMY3, AN, ANAC087, ANNAT4, AO1, AOX1A, AOX1B, APD4,
APG1, APG10, APG3, APM1, APO4, APPB1, APR3, APS1, APT1, APTX, APX3, ARA12, ARAD1, ARC5, ARFA1B, ARI10, ARI15, ARI9, ARPC1A, ASA2, ASE1, ASE2, ASG4, ASG7, ASHR2,
ASIL2, ASPG1, AT1G01390, AT1G01453, AT1G01800, AT1G01870, AT1G01970, AT1G02180, AT1G02190, AT1G02410, AT1G02540, AT1G02550, AT1G02570, AT1G02710, AT1G03070, AT1G03150, AT1G03180, AT1G03510, AT1G03515, AT1G03520, AT1G03660, AT1G03710, AT1G03910, AT1G04090, AT1G04140,
AT1G04230, AT1G04290, AT1G04390, AT1G04445, AT1G04670, AT1G04850, AT1G04910, AT1G04930, AT1G04945, AT1G05080, AT1G05136, AT1G05562, AT1G05675, AT1G05700, AT1G05860, AT1G05925, AT1G05990, AT1G06030, AT1G06135, AT1G06137, AT1G06470, AT1G06923, AT1G06925, AT1G07120, AT1G07170,
AT1G07190, AT1G07310, AT1G07480, AT1G07760, AT1G07970, AT1G08050, AT1G08160, AT1G08165, AT1G08270, AT1G08280, AT1G08400, AT1G08410, AT1G08710, AT1G08790, AT1G08845, AT1G08870, AT1G08890, AT1G08940, AT1G09157, AT1G09170, AT1G09750, AT1G09800, AT1G09910, AT1G10310, AT1G10320,
AT1G10330, AT1G10380, AT1G10400, AT1G10790, AT1G10890, AT1G11090, AT1G11240, AT1G11380, AT1G11630, AT1G11640, AT1G11684, AT1G12150, AT1G12500, AT1G12850, AT1G12855, AT1G12960, AT1G13130, AT1G13460, AT1G14048, AT1G14070, AT1G14270, AT1G14345, AT1G14450, AT1G14970, AT1G14990,
AT1G15045, AT1G15060, AT1G15150, AT1G15165, AT1G15170, AT1G15270, AT1G15405, AT1G15410, AT1G15415, AT1G15800, AT1G15860, AT1G16210, AT1G16500, AT1G16630, AT1G16690, AT1G16905, AT1G17160, AT1G17310, AT1G17330, AT1G17450, AT1G17520, AT1G17620, AT1G18060, AT1G18170, AT1G18180,
AT1G18265, AT1G18560, AT1G18610, AT1G18680, AT1G18940, AT1G18960, AT1G19025, AT1G19140, AT1G19230, AT1G19490, AT1G19690, AT1G20040, AT1G20100, AT1G20225, AT1G20240, AT1G20400, AT1G20490, AT1G20520, AT1G20530, AT1G20990, AT1G21160, AT1G21530, AT1G21610, AT1G21770, AT1G21940,
AT1G21990, AT1G22410, AT1G22600, AT1G22651, AT1G22850, AT1G22860, AT1G22870, AT1G23040, AT1G23390, AT1G23450, AT1G23520, AT1G23530, AT1G23710, AT1G23780, AT1G23830, AT1G23840, AT1G24110, AT1G24270, AT1G24420, AT1G24430, AT1G24510, AT1G24530, AT1G25240, AT1G25300, AT1G25360,
AT1G25420, AT1G25570, AT1G26100, AT1G26200, AT1G26350, AT1G26400, AT1G26420, AT1G26430, AT1G26650, AT1G26761, AT1G26970, AT1G27000, AT1G27008, AT1G27050, AT1G27060, AT1G27260, AT1G27270, AT1G27430, AT1G27640, AT1G27700, AT1G27750, AT1G27870, AT1G27880, AT1G27990, AT1G28000,
AT1G28281, AT1G28680, AT1G28685, AT1G28690, AT1G29020, AT1G29100, AT1G29357, AT1G29710, AT1G29880, AT1G30130, AT1G30250, AT1G30680, AT1G30730, AT1G30800, AT1G30870, AT1G30910, AT1G31450, AT1G31460, AT1G31550, AT1G31710, AT1G31960, AT1G32250, AT1G32290, AT1G32580, AT1G32710,
AT1G32810, AT1G32910, AT1G32920, AT1G32950, AT1G33080, AT1G33330, AT1G33475, AT1G33925, AT1G34095, AT1G34575, AT1G35330, AT1G35420, AT1G35830, AT1G35880, AT1G35890, AT1G35900, AT1G36942, AT1G37000, AT1G42980, AT1G43245, AT1G43415, AT1G43600, AT1G43820, AT1G44920, AT1G44990,
AT1G45160, AT1G45165, AT1G45230, AT1G45688, AT1G46840, AT1G46912, AT1G47271, AT1G47497, AT1G47660, AT1G47885, AT1G47900, AT1G48100, AT1G48190, AT1G48400, AT1G48430, AT1G48510, AT1G48570, AT1G48580, AT1G48740, AT1G48770, AT1G48970, AT1G48990, AT1G49010, AT1G49110, AT1G49140,
AT1G49170, AT1G49390, AT1G49405, AT1G49580, AT1G49650, AT1G49830, AT1G49850, AT1G49870, AT1G49900, AT1G50070, AT1G50290, AT1G50575, AT1G50580, AT1G50680, AT1G50690, AT1G50740, AT1G51120, AT1G51210, AT1G51350, AT1G51370, AT1G51400, AT1G51670, AT1G51970, AT1G52220, AT1G52325,
AT1G52330, AT1G52430, AT1G52510, AT1G52550, AT1G52630, AT1G52750, AT1G52860, AT1G52870, AT1G52950, AT1G53250, AT1G53325, AT1G53330, AT1G53542, AT1G53550, AT1G53560, AT1G53815, AT1G53820, AT1G54050, AT1G54070, AT1G54215, AT1G54770, AT1G54930, AT1G55040, AT1G55152, AT1G55240,
AT1G55265, AT1G55625, AT1G55760, AT1G55770, AT1G55880, AT1G55890, AT1G56100, AT1G56150, AT1G56220, AT1G56540, AT1G57565, AT1G57630, AT1G57690, AT1G57730, AT1G58150, AT1G58170, AT1G58220, AT1G58602, AT1G59453, AT1G60000, AT1G60240, AT1G60380, AT1G60505, AT1G60680, AT1G60720,
AT1G60750, AT1G61255, AT1G61350, AT1G61410, AT1G61415, AT1G61610, AT1G61780, AT1G61790, AT1G61880, AT1G61920, AT1G62150, AT1G62160, AT1G62170, AT1G62333, AT1G62490, AT1G62690, AT1G62850, AT1G63340, AT1G63570, AT1G63600, AT1G64107, AT1G64583, AT1G64600, AT1G64628, AT1G64910,
AT1G65020, AT1G65030, AT1G65070, AT1G65080, AT1G65120, AT1G65130, AT1G65140, AT1G65150, AT1G65160, AT1G65170, AT1G66110, AT1G66130, AT1G66180, AT1G66540, AT1G66650, AT1G66820, AT1G66920, AT1G66930, AT1G66940, AT1G67000, AT1G67020, AT1G67180, AT1G67510, AT1G67670, AT1G67750,
AT1G67785, AT1G67792, AT1G67855, AT1G67856, AT1G67860, AT1G67870, AT1G67930, AT1G68070, AT1G68080, AT1G68140, AT1G68360, AT1G68500, AT1G68700, AT1G68770, AT1G68960, AT1G69280, AT1G69290, AT1G69300, AT1G69460, AT1G69550, AT1G69630, AT1G69860, AT1G69890, AT1G69910, AT1G70640,
AT1G70720, AT1G70740, AT1G71015, AT1G71070, AT1G71180, AT1G71850, AT1G71950, AT1G72530, AT1G72720, AT1G72760, AT1G72810, AT1G73110, AT1G73240, AT1G73320, AT1G73340, AT1G73470, AT1G73550, AT1G73560, AT1G73570, AT1G73700, AT1G73875, AT1G74050, AT1G74240, AT1G74330, AT1G74620,
AT1G74870, AT1G74929, AT1G75000, AT1G75260, AT1G75335, AT1G75340, AT1G75580, AT1G75720, AT1G76020, AT1G76240, AT1G76360, AT1G76550, AT1G76570, AT1G76740, AT1G76800, AT1G76892, AT1G76965, AT1G77020, AT1G77040, AT1G77260, AT1G77270, AT1G77370, AT1G77480, AT1G77570, AT1G77730,
AT1G78060, AT1G78265, AT1G78280, AT1G78810, AT1G78990, AT1G79130, AT1G79770, AT1G79780, AT1G79950, AT1G80030, AT1G80060, AT1G80150, AT1G80230, AT1G80320, AT1G80620, AT2G01010, AT2G01020, AT2G01021, AT2G01023, AT2G01050, AT2G01130, AT2G01160, AT2G01410, AT2G01422, AT2G01740,
AT2G01755, AT2G02050, AT2G02410, AT2G02498, AT2G02835, AT2G02840, AT2G03130, AT2G03250, AT2G03320, AT2G03565, AT2G03740, AT2G03750, AT2G03822, AT2G04050, AT2G04070, AT2G04190, AT2G04360, AT2G04845, AT2G05185, AT2G05220, AT2G05330, AT2G05360, AT2G05420, AT2G05500, AT2G05580,
AT2G05600, AT2G05752, AT2G05755, AT2G05812, AT2G05920, AT2G06555, AT2G06845, AT2G06906, AT2G06908, AT2G06960, AT2G07687, AT2G07750, AT2G07981, AT2G08986, AT2G10450, AT2G10920, AT2G10921, AT2G10950, AT2G11005, AT2G11620, AT2G11623, AT2G11626, AT2G11778, AT2G11890, AT2G12475,
AT2G12900, AT2G13125, AT2G13150, AT2G13422, AT2G13440, AT2G13547, AT2G13690, AT2G14255, AT2G14880, AT2G15240, AT2G15340, AT2G15770, AT2G16018, AT2G16020, AT2G16245, AT2G16300, AT2G16340, AT2G16586, AT2G16760, AT2G16790, AT2G16880, AT2G16890, AT2G17070, AT2G17140, AT2G17210,
AT2G17530, AT2G17710, AT2G17860, AT2G17920, AT2G18090, AT2G18190, AT2G18193, AT2G18330, AT2G18340, AT2G18520, AT2G18570, AT2G18890, AT2G18940, AT2G18970, AT2G19385, AT2G19410, AT2G19572, AT2G19630, AT2G19890, AT2G20060, AT2G20270, AT2G20360, AT2G20720, AT2G20805, AT2G20835,
AT2G20870, AT2G20920, AT2G20970, AT2G21010, AT2G21045, AT2G21110, AT2G21195, AT2G21220, AT2G21235, AT2G21290, AT2G21350, AT2G21360, AT2G21480, AT2G21580, AT2G21630, AT2G21640, AT2G21680, AT2G21690, AT2G21700, AT2G21820, AT2G21830, AT2G21980, AT2G22088, AT2G22220, AT2G22230,
AT2G22241, AT2G23348, AT2G23400, AT2G24370, AT2G24380, AT2G24390, AT2G24513, AT2G24545, AT2G24620, AT2G25120, AT2G25760, AT2G25800, AT2G25830, AT2G25870, AT2G25970, AT2G26120, AT2G26450, AT2G26511, AT2G26610, AT2G27090, AT2G27130, AT2G27310, AT2G27390, AT2G27480, AT2G27505,
AT2G27900, AT2G28090, AT2G28360, AT2G28450, AT2G28460, AT2G28490, AT2G28790, AT2G28970, AT2G29040, AT2G29065, AT2G29070, AT2G29250, AT2G29260, AT2G29360, AT2G29590, AT2G29790, AT2G29860, AT2G29930, AT2G30000, AT2G30105, AT2G30150, AT2G30362, AT2G30540, AT2G30560, AT2G30942,
AT2G31010, AT2G31345, AT2G31410, AT2G31710, AT2G31862, AT2G31920, AT2G31985, AT2G31990, AT2G32050, AT2G32090, AT2G32550, AT2G32600, AT2G33140, AT2G33360, AT2G33430, AT2G33690, AT2G33760, AT2G33796, AT2G33845, AT2G34030, AT2G34050, AT2G34060, AT2G34170, AT2G34360, AT2G34380,
AT2G34580, AT2G34840, AT2G34890, AT2G35450, AT2G35470, AT2G35480, AT2G35615, AT2G35637, AT2G35765, AT2G35920, AT2G35945, AT2G36026, AT2G36130, AT2G36350, AT2G36430, AT2G36560, AT2G36570, AT2G36895, AT2G36920, AT2G36930, AT2G36940, AT2G36970, AT2G37200, AT2G37470, AT2G37580,
AT2G37585, AT2G37660, AT2G37730, AT2G37800, AT2G38150, AT2G38365, AT2G38690, AT2G38695, AT2G38790, AT2G39000, AT2G39020, AT2G39210, AT2G39280, AT2G39500, AT2G39670, AT2G39725, AT2G39782, AT2G39790, AT2G40280, AT2G40310, AT2G40316, AT2G40620, AT2G40640, AT2G40710, AT2G40711,
AT2G40802, AT2G41120, AT2G41130, AT2G41150, AT2G41178, AT2G41231, AT2G41312, AT2G41445, AT2G41475, AT2G41730, AT2G41945, AT2G41950, AT2G42040, AT2G42170, AT2G42240, AT2G42470, AT2G42910, AT2G42930, AT2G42975, AT2G43030, AT2G43140, AT2G43235, AT2G43300, AT2G43390, AT2G43550,
AT2G43700, AT2G43800, AT2G44255, AT2G44290, AT2G44320, AT2G44360, AT2G44580, AT2G44730, AT2G44735, AT2G44920, AT2G44940, AT2G45020, AT2G45040, AT2G45245, AT2G45315, AT2G45620, AT2G45685, AT2G46120, AT2G46160, AT2G46170, AT2G46230, AT2G46290, AT2G46300, AT2G46495, AT2G46630,
AT2G46850, AT2G46930, AT2G47010, AT2G47115, AT2G47330, AT2G47340, AT2G47350, AT2G47390, AT2G47410, AT2G47550, AT2G47640, AT2G47670, AT2G47720, AT2G47740, AT2G47780, AT2G47830, AT2G47844, AT2G47850, AT2G47880, AT2G47960, AT2G48000, AT3G01060, AT3G01142, AT3G01190, AT3G01202,
AT3G01210, AT3G01360, AT3G01520, AT3G01705, AT3G01720, AT3G01730, AT3G01830, AT3G01850, AT3G01961, AT3G02060, AT3G02070, AT3G02100, AT3G02120, AT3G02125, AT3G02330, AT3G02390, AT3G02510, AT3G02590, AT3G02645, AT3G02760, AT3G03100, AT3G03130, AT3G03140, AT3G03320, AT3G03341,
AT3G03350, AT3G03440, AT3G03510, AT3G03730, AT3G03890, AT3G03920, AT3G04050, AT3G04150, AT3G04160, AT3G04350, AT3G04490, AT3G04590, AT3G04650, AT3G04732, AT3G04855, AT3G04903, AT3G05000, AT3G05260, AT3G05327, AT3G05725, AT3G05741, AT3G05746, AT3G05760, AT3G05990, AT3G06142,
AT3G06145, AT3G06180, AT3G06200, AT3G06220, AT3G06440, AT3G06470, AT3G06545, AT3G06640, AT3G06780, AT3G06962, AT3G07115, AT3G07185, AT3G07215, AT3G07300, AT3G07500, AT3G07700, AT3G07710, AT3G07720, AT3G07830, AT3G07950, AT3G08520, AT3G08820, AT3G08890, AT3G09060, AT3G09120,
AT3G09280, AT3G09330, AT3G09470, AT3G09480, AT3G09490, AT3G09540, AT3G09550, AT3G09620, AT3G09690, AT3G09700, AT3G10060, AT3G10080, AT3G10350, AT3G10526, AT3G10580, AT3G10680, AT3G10770, AT3G10780, AT3G11120, AT3G11130, AT3G11150, AT3G11415, AT3G11560, AT3G11770, AT3G11780,
AT3G11810, AT3G11920, AT3G11930, AT3G11950, AT3G11960, AT3G12210, AT3G12350, AT3G12440, AT3G12460, AT3G12540, AT3G12590, AT3G12650, AT3G12830, AT3G12880, AT3G12900, AT3G13160, AT3G13227, AT3G13230, AT3G13280, AT3G13500, AT3G13800, AT3G13882, AT3G13980, AT3G13990, AT3G14067,
AT3G14595, AT3G14710, AT3G14750, AT3G14855, AT3G14910, AT3G14920, AT3G15010, AT3G15040, AT3G15111, AT3G15180, AT3G15251, AT3G15290, AT3G15518, AT3G15520, AT3G15780, AT3G15920, AT3G15930, AT3G16010, AT3G16510, AT3G16660, AT3G16750, AT3G16851, AT3G16880, AT3G17020, AT3G17090,
AT3G17130, AT3G17160, AT3G17530, AT3G17770, AT3G17780, AT3G18050, AT3G18120, AT3G18170, AT3G18190, AT3G18280, AT3G18291, AT3G18295, AT3G18300, AT3G18430, AT3G18535, AT3G18640, AT3G18870, AT3G18880, AT3G19120, AT3G19235, AT3G19274, AT3G19630, AT3G19790, AT3G19920, AT3G19990,
AT3G20170, AT3G20200, AT3G20220, AT3G20300, AT3G20510, AT3G20850, AT3G20885, AT3G21120, AT3G21140, AT3G21215, AT3G21300, AT3G21320, AT3G21610, AT3G21680, AT3G21690, AT3G21755, AT3G21781, AT3G21790, AT3G22121, AT3G22450, AT3G22910, AT3G23420, AT3G23460, AT3G23700, AT3G23750,
AT3G23940, AT3G24040, AT3G24060, AT3G24120, AT3G24250, AT3G24518, AT3G24570, AT3G24580, AT3G24600, AT3G24710, AT3G24760, AT3G24780, AT3G24850, AT3G24860, AT3G25099, AT3G25570, AT3G25572, AT3G25573, AT3G25577, AT3G25580, AT3G25680, AT3G25840, AT3G25880, AT3G25960, AT3G26110,
AT3G26115, AT3G26130, AT3G26350, AT3G26490, AT3G26770, AT3G26990, AT3G27030, AT3G27050, AT3G27180, AT3G27220, AT3G27420, AT3G28140, AT3G28193, AT3G28200, AT3G28320, AT3G28330, AT3G28460, AT3G28510, AT3G28570, AT3G28610, AT3G28720, AT3G28950, AT3G29060, AT3G29075, AT3G29080,
AT3G29180, AT3G29230, AT3G29300, AT3G29305, AT3G29310, AT3G30580, AT3G30705, AT3G31068, AT3G32180, AT3G32940, AT3G33530, AT3G41761, AT3G41762, AT3G41979, AT3G42060, AT3G42148, AT3G42150, AT3G42630, AT3G43170, AT3G43180, AT3G43340, AT3G43432, AT3G43583, AT3G43850, AT3G44140,
AT3G44180, AT3G44326, AT3G44370, AT3G44510, AT3G44704, AT3G44780, AT3G44950, AT3G45940, AT3G45965, AT3G46050, AT3G46260, AT3G46570, AT3G46750, AT3G46800, AT3G46890, AT3G46901, AT3G47070, AT3G47170, AT3G47180, AT3G47380, AT3G47660, AT3G48020, AT3G48298, AT3G48390, AT3G48460,
AT3G48550, AT3G49100, AT3G49130, AT3G49220, AT3G49450, AT3G49460, AT3G49490, AT3G49930, AT3G49950, AT3G50050, AT3G50140, AT3G50180, AT3G50230, AT3G50290, AT3G50570, AT3G50674, AT3G50790, AT3G50895, AT3G51000, AT3G51190, AT3G51290, AT3G51320, AT3G51325, AT3G51330, AT3G51340,
AT3G51370, AT3G51440, AT3G51670, AT3G51730, AT3G51930, AT3G51980, AT3G51990, AT3G52070, AT3G52130, AT3G52220, AT3G52320, AT3G52440, AT3G52520, AT3G52765, AT3G52900, AT3G52960, AT3G53040, AT3G53320, AT3G53370, AT3G53490, AT3G53550, AT3G53650, AT3G53690, AT3G53910, AT3G54085,
AT3G54130, AT3G54210, AT3G54510, AT3G54520, AT3G54760, AT3G54910, AT3G55020, AT3G55780, AT3G55790, AT3G55795, AT3G55840, AT3G56020, AT3G56120, AT3G56140, AT3G56410, AT3G56510, AT3G56550, AT3G56600, AT3G56730, AT3G56760, AT3G56810, AT3G57440, AT3G57490, AT3G57500, AT3G57790,
AT3G57840, AT3G57850, AT3G57980, AT3G58020, AT3G58110, AT3G58210, AT3G58220, AT3G58340, AT3G58660, AT3G58760, AT3G58820, AT3G58830, AT3G58860, AT3G58980, AT3G59455, AT3G59850, AT3G59980, AT3G60050, AT3G60075, AT3G60110, AT3G60200, AT3G60410, AT3G60897, AT3G61035, AT3G61300,
AT3G61550, AT3G61715, AT3G61950, AT3G62060, AT3G62190, AT3G62920, AT3G62988, AT3G62990, AT3G63095, AT3G63290, AT3G63400, AT3G63510, AT4G00005, AT4G00165, AT4G00232, AT4G00234, AT4G00290, AT4G00300, AT4G00780, AT4G00840, AT4G00893, AT4G00895, AT4G01030, AT4G01270, AT4G01328,
AT4G01600, AT4G01640, AT4G01760, AT4G01890, AT4G02230, AT4G02320, AT4G02580, AT4G02650, AT4G02655, AT4G02725, AT4G02760, AT4G02870, AT4G03010, AT4G03100, AT4G03290, AT4G03505, AT4G03570, AT4G03610, AT4G03620, AT4G03630, AT4G03820, AT4G04090, AT4G04690, AT4G04990, AT4G05220,
AT4G05265, AT4G05270, AT4G05380, AT4G05430, AT4G05494, AT4G05540, AT4G06534, AT4G06639, AT4G07950, AT4G08395, AT4G08730, AT4G08740, AT4G08760, AT4G08895, AT4G08967, AT4G09100, AT4G09120, AT4G09970, AT4G10430, AT4G10630, AT4G10680, AT4G10740, AT4G10750, AT4G10800, AT4G10815,
AT4G10820, AT4G11230, AT4G11410, AT4G11700, AT4G11730, AT4G11870, AT4G11970, AT4G11985, AT4G12065, AT4G12280, AT4G12500, AT4G12640, AT4G12731, AT4G12735, AT4G12930, AT4G12940, AT4G13100, AT4G13220, AT4G13266, AT4G13400, AT4G13440, AT4G13500, AT4G13540, AT4G13600, AT4G13630,
AT4G13680, AT4G13730, AT4G13840, AT4G13860, AT4G14050, AT4G14090, AT4G14096, AT4G14100, AT4G14160, AT4G14170, AT4G14251, AT4G14301, AT4G14805, AT4G15120, AT4G15270, AT4G15460, AT4G15475, AT4G16060, AT4G16080, AT4G16200, AT4G16240, AT4G16355, AT4G16410, AT4G16500, AT4G16510,
AT4G16630, AT4G16695, AT4G16807, AT4G16835, AT4G16855, AT4G16930, AT4G17270, AT4G18100, AT4G18150, AT4G18380, AT4G18500, AT4G18501, AT4G18692, AT4G18920, AT4G18940, AT4G19190, AT4G19270, AT4G19370, AT4G19580, AT4G19770, AT4G19820, AT4G19830, AT4G19860, AT4G19900, AT4G19920,
AT4G20290, AT4G20690, AT4G20790, AT4G20840, AT4G20980, AT4G21260, AT4G21500, AT4G21926, AT4G22240, AT4G22350, AT4G22485, AT4G22490, AT4G22505, AT4G22520, AT4G22592, AT4G23050, AT4G23360, AT4G23510, AT4G23540, AT4G23840, AT4G23895, AT4G24025, AT4G24030, AT4G24070, AT4G24090,
AT4G24100, AT4G24130, AT4G24170, AT4G24790, AT4G24805, AT4G24840, AT4G24860, AT4G25170, AT4G25210, AT4G25370, AT4G25550, AT4G25660, AT4G25740, AT4G25790, AT4G25800, AT4G26400, AT4G26480, AT4G26490, AT4G26540, AT4G26582, AT4G26960, AT4G26965, AT4G26980, AT4G27020, AT4G27130,
AT4G27270, AT4G27390, AT4G27400, AT4G27585, AT4G27745, AT4G28000, AT4G28180, AT4G28230, AT4G28310, AT4G28405, AT4G28460, AT4G29000, AT4G29030, AT4G29120, AT4G29370, AT4G29410, AT4G29690, AT4G29870, AT4G29980, AT4G30030, AT4G30040, AT4G30310, AT4G30845, AT4G30872, AT4G30910,
AT4G31050, AT4G31070, AT4G31150, AT4G31210, AT4G31240, AT4G31350, AT4G31398, AT4G31460, AT4G31615, AT4G31805, AT4G31810, AT4G31930, AT4G32060, AT4G32080, AT4G32160, AT4G32230, AT4G32390, AT4G32510, AT4G32670, AT4G32785, AT4G32790, AT4G32900, AT4G32960, AT4G33100, AT4G33150,
AT4G33355, AT4G33370, AT4G33467, AT4G33500, AT4G33540, AT4G33625, AT4G33666, AT4G33730, AT4G33760, AT4G33865, AT4G34090, AT4G34265, AT4G34300, AT4G34310, AT4G34330, AT4G34750, AT4G35030, AT4G35080, AT4G35220, AT4G35380, AT4G35610, AT4G35670, AT4G35733, AT4G35985, AT4G36420,
AT4G36470, AT4G36945, AT4G37030, AT4G37095, AT4G37409, AT4G37420, AT4G37660, AT4G37900, AT4G37920, AT4G38080, AT4G38370, AT4G38490, AT4G38545, AT4G38552, AT4G38560, AT4G38670, AT4G38760, AT4G38780, AT4G38781, AT4G38790, AT4G38820, AT4G38980, AT4G39040, AT4G39170, AT4G39345,
AT4G39404, AT4G39610, AT4G39615, AT4G39670, AT4G39745, AT4G39820, AT4G39838, AT4G39952, AT4G39955, AT4G40085, AT5G01010, AT5G01175, AT5G01320, AT5G01440, AT5G01460, AT5G01595, AT5G01650, AT5G01670, AT5G01790, AT5G01880, AT5G01881, AT5G01910, AT5G02385, AT5G02550, AT5G02570,
AT5G02815, AT5G02860, AT5G02960, AT5G03000, AT5G03010, AT5G03060, AT5G03450, AT5G03480, AT5G03550, AT5G03890, AT5G03944, AT5G04610, AT5G05240, AT5G05250, AT5G05330, AT5G05370, AT5G05510, AT5G05550, AT5G05670, AT5G05900, AT5G05910, AT5G05985, AT5G06280, AT5G06810, AT5G06865,
AT5G07080, AT5G07090, AT5G07150, AT5G07152, AT5G07170, AT5G07410, AT5G07590, AT5G07600, AT5G07610, AT5G07760, AT5G07890, AT5G08250, AT5G08391, AT5G08460, AT5G08535, AT5G08540, AT5G08780, AT5G09280, AT5G09290, AT5G09430, AT5G09445, AT5G09450, AT5G09540, AT5G09560, AT5G09570,
AT5G09760, AT5G09770, AT5G09940, AT5G09995, AT5G10010, AT5G10050, AT5G10340, AT5G10660, AT5G10690, AT5G10730, AT5G10990, AT5G11000, AT5G11230, AT5G11410, AT5G11412, AT5G11490, AT5G11770, AT5G11810, AT5G11830, AT5G11930, AT5G11980, AT5G11990, AT5G12040, AT5G12050, AT5G12090,
AT5G12100, AT5G12150, AT5G12930, AT5G12980, AT5G13210, AT5G13250, AT5G13340, AT5G13350, AT5G13520, AT5G13900, AT5G14530, AT5G14580, AT5G14680, AT5G14850, AT5G14860, AT5G14970, AT5G14980, AT5G14990, AT5G15060, AT5G15520, AT5G15870, AT5G15880, AT5G16090, AT5G16200, AT5G16235,
AT5G16420, AT5G16720, AT5G16890, AT5G16930, AT5G17040, AT5G17090, AT5G17630, AT5G17660, AT5G17670, AT5G17750, AT5G17970, AT5G18140, AT5G18180, AT5G18210, AT5G18850, AT5G18910, AT5G18920, AT5G19025, AT5G19050, AT5G19060, AT5G19150, AT5G19151, AT5G19370, AT5G19540, AT5G19670,
AT5G19700, AT5G19740, AT5G19800, AT5G19830, AT5G19860, AT5G19950, AT5G20165, AT5G20200, AT5G20220, AT5G20580, AT5G20660, AT5G21020, AT5G21050, AT5G21080, AT5G21125, AT5G21378, AT5G22190, AT5G22200, AT5G23890, AT5G24000, AT5G24040, AT5G24050, AT5G24080, AT5G24190, AT5G24500,
AT5G24570, AT5G24640, AT5G24650, AT5G24879, AT5G24880, AT5G24940, AT5G25070, AT5G25080, AT5G25230, AT5G25240, AT5G25430, AT5G25520, AT5G25640, AT5G25750, AT5G25752, AT5G25754, AT5G25840, AT5G25930, AT5G26060, AT5G26070, AT5G26100, AT5G26114, AT5G26270, AT5G26600, AT5G26622,
AT5G26630, AT5G26840, AT5G26890, AT5G27140, AT5G27170, AT5G27390, AT5G27400, AT5G27410, AT5G27889, AT5G27890, AT5G28090, AT5G28320, AT5G28463, AT5G28500, AT5G28590, AT5G28750, AT5G29044, AT5G29210, AT5G32470, AT5G32597, AT5G33280, AT5G33370, AT5G33439, AT5G35100, AT5G35640,
AT5G36900, AT5G37220, AT5G37320, AT5G37430, AT5G37550, AT5G38212, AT5G38250, AT5G38270, AT5G38360, AT5G38490, AT5G38520, AT5G38610, AT5G38820, AT5G38840, AT5G38890, AT5G39230, AT5G39390, AT5G39895, AT5G40070, AT5G40500, AT5G40690, AT5G41430, AT5G41765, AT5G41774, AT5G41780,
AT5G41850, AT5G41860, AT5G41940, AT5G41950, AT5G42060, AT5G42092, AT5G42190, AT5G42290, AT5G42310, AT5G42410, AT5G42440, AT5G42635, AT5G42765, AT5G42770, AT5G42850, AT5G42950, AT5G43211, AT5G43390, AT5G43410, AT5G43450, AT5G43460, AT5G44000, AT5G44170, AT5G44306, AT5G44320,
AT5G44330, AT5G44450, AT5G44540, AT5G44574, AT5G44585, AT5G45573, AT5G45590, AT5G45690, AT5G45700, AT5G45775, AT5G46013, AT5G46490, AT5G46530, AT5G47030, AT5G47090, AT5G47210, AT5G47420, AT5G47430, AT5G47435, AT5G47490, AT5G47550, AT5G47570, AT5G47610, AT5G47690, AT5G47860,
AT5G48060, AT5G48370, AT5G48510, AT5G48595, AT5G48710, AT5G48740, AT5G49250, AT5G49410, AT5G49555, AT5G49600, AT5G49700, AT5G49945, AT5G50030, AT5G50270, AT5G50360, AT5G50361, AT5G50450, AT5G51105, AT5G51110, AT5G51190, AT5G51360, AT5G51440, AT5G51470, AT5G51520, AT5G51530,
AT5G51540, AT5G51670, AT5G51770, AT5G51920, AT5G52270, AT5G52410, AT5G52480, AT5G52490, AT5G52495, AT5G52500, AT5G52780, AT5G52880, AT5G52940, AT5G52980, AT5G52990, AT5G53340, AT5G53360, AT5G53592, AT5G53680, AT5G53700, AT5G53750, AT5G53850, AT5G53920, AT5G53960, AT5G54000,
AT5G54010, AT5G54062, AT5G54130, AT5G54320, AT5G54370, AT5G54450, AT5G54530, AT5G54540, AT5G54660, AT5G54930, AT5G55055, AT5G55060, AT5G55150, AT5G55350, AT5G55450, AT5G55460, AT5G55565, AT5G55680, AT5G55840, AT5G56040, AT5G56120, AT5G56140, AT5G56350, AT5G56670, AT5G57370,
AT5G57391, AT5G57567, AT5G57625, AT5G57710, AT5G57760, AT5G57960, AT5G57970, AT5G58020, AT5G58030, AT5G58090, AT5G58100, AT5G58330, AT5G58412, AT5G58480, AT5G58490, AT5G58530, AT5G59060, AT5G59070, AT5G60000, AT5G60010, AT5G60060, AT5G60080, AT5G60720, AT5G60730, AT5G61090,
AT5G61190, AT5G61310, AT5G61340, AT5G61350, AT5G61412, AT5G61510, AT5G61865, AT5G62130, AT5G62200, AT5G62210, AT5G62370, AT5G62440, AT5G62610, AT5G62650, AT5G62865, AT5G63000, AT5G63100, AT5G63380, AT5G63480, AT5G63620, AT5G63830, AT5G63940, AT5G64090, AT5G64160, AT5G64190,
AT5G64401, AT5G64460, AT5G64500, AT5G64640, AT5G64730, AT5G64816, AT5G65205, AT5G65207, AT5G65260, AT5G65340, AT5G65445, AT5G65495, AT5G65575, AT5G65590, AT5G65615, AT5G65660, AT5G65900, AT5G66050, AT5G66240, AT5G66270, AT5G66480, AT5G66562, AT5G66580, AT5G66590, AT5G66631,
AT5G66755, AT5G66840, AT5G66960, AT5G67010, AT5G67020, AT5G67090, AT5G67410, AT5G67411, AT5G67540, ATBET12, ATCHX8, ATGSTF13, ATH9, ATHM3, ATJ6, ATK1, ATL1F, ATL43, ATLIG4, ATMAK3, ATMAP65-6, ATOEP16-4, ATP-PRT1, ATPMEPCRC, ATPUP13,
ATPXG2, ATS, ATS1, AtSPO22, ATU2AF35A, ATU2AF65A, ATZW10, AUG7, AUR2, AXS1, BAG5, BARD1, BB, BCP1, BCS1, BEN1, BET10, BETA-OHASE 1, BETA-UP, BG3, BGAL14, BGAL15, BGAL17, BGLU10, BGLU25,
BGLU44, BGLU46, BGLU5, BI1, BIM3, BIN4, BIO1, BIOF, BLH11, BMY2, BPM2, BPM4, BRCA2(IV), BRCA2B, BRL2, BSK1, BSL2, BUB3.2, BUD2, BXL1, BXL3, bZIP, BZIP27, bZIP43, C/VIF2,
CA2, CAB1, CAC2, CAM3, Cand7, CAP1, CARAB-AK-LYS, CASP2, CAT1, CAT9, CAX1, CBSX5, CCC1, CCL, CCP3, CCR3, CCR4, CDC25, CDC48C, CDKC;1, CDPK6, CDSP32, CEL2, CEN2, CFIM-25,
CFM2, ChiC, CHR4, CHX16, CHX6B, CIL, CINV1, CIPK18, CIPK19, CIPK4, CIPK7, CKB1, CKS, CKX3, CLE10, CLL1, CLT3, CLUB, CNGC16, CNGC18, COL2, COPT1, CP12-3, CP29, CPD,
cpHsc70-2, CPK15, CPK16, CPK20, CPK22, CPK7, Cpn60alpha2, CPNIFS, CPSF30, CRD1, CRF6, CRF8, CRK13, CRK26, CRK30, CRK36, CRK8, CRR21, CRR28, CRR41, CRS1, CRY3, CSD2, CSLA07, CSLB01,
CUE1, CWLP, CXE12, CXE20, CXIP2, CXIP4, CYCA3;1, CYCA3;3, CYCD3;1, CYCH;1, CYP705A28, CYP705A33, CYP705A6, CYP706A5, CYP712A2, CYP714A2, CYP718, CYP71A12, CYP71A13, CYP71A23, CYP71A27, CYP71A28, CYP721A1, CYP76C1, CYP77A6,
CYP78A6, CYP78A9, CYP79F2, CYP81D2, CYP81D4, CYP81D5, CYP81F2, CYP81F3, CYP86C2, CYP86C3, CYP89A2, CYP96A1, CYP96A14P, CYP96A5, CYTC6A, D2HGDH, DABB1, DAC, DAN1, DAU1, DAZ2, DBR1, DCAF1, DDB1A, DEAR2,
DEG2, DEG3, DEG9, delta-ADR, DET2, DFB, DGK2, DHAR3, DHNAT1, DHS2, DLAH, DOR, DPA4, DPD1, DPE2, DR4, DRT112, DTA4, DTX35, E1 ALPHA, E13L3, E2F3, EB1C, EC1.4, EC1.5,
ECA1, EDA36, EDA41, EDA8, EDA9, EDD1, EIF2, EIF4B2, EIF4E, eIF6B, eIFiso4G2, EIP9, ELC, ELC-Like, ELF4, ELF4-L4, ELF7, ELF9, emb1211, EMB1241, EMB1270, EMB175, EMB2219, EMB2271, EMB2369,
emb2411, EMB2421, EMB2423, EMB2453, EMB2719, emb2731, emb2737, emb2738, EMB2757, EMB2771, EMB2795, EMB2813, EMB3103, EMB3113, EMB3120, EMB3131, EMB3136, EMB93, EMF1, EMP1, ENA, ENGase85B, ENO1, ENODL16, ENODL18,
ENODL2, EOL2, ERA1, ERF14, ERL1, ETFQO, EULS3, EX1, EXPA10, EXPA21, EXPA24, EXPA7, EXT13, EYE, FACE2, FAD5, FADA, FAP3, FASS, FBA1, FBH2, FBP7, FBX2, FCLY, FD4,
FdC2, FER2, FER3, FER4, FH19, FH3, FHIT, FHY1, FIM5, FIP1[V], FIP2, FIS1B, FKBP15-2, FLA1, FLA12, FLA13, FLA14, FLA16, FLA17, FLA8, FLS3, FOLK, FRA1, FRS6, FT1,
FTM1, FTRA1, FTSH11, FUG1, FUM1, FUM2, FUT3, G18F, G3Pp2, G6PD3, GA3OX2, GA3OX4, GAD, GAD5, GAPC1, GAS41, GATA19, GATA23, GAUT3, GCN2, GDC1, GDI, GDU2, GEX1, GFAT,
GG1, GH9C2, GIF3, GILP, GLDH, GLIP6, GLN1.3, GLP5, GLY1, GLY3, GNA1, GNL2, GolS1, GONST2, GPDHp, GRF3, GRF6, GRF8, GRP23, GRX4, GRX480, GRXC1, GSA2, GSL04, GSNAP,
GSTF4, GSTF8, GSTU1, GSTU2, GSTU25, GSTU7, GTE2, GTF2H2, GulLO1, GUN4, GUT2, GYRB2, HA8, HAG1, HB1, HCC2, HCD1, HCEF1, HCF136, HCF244, HDA2, HDA7, HDG7, HDH, HEB1,
HEC3, HEMA3, HEMB1, hemf2, HGL1, HIT3, HMG, HMGB5, HOG1, Hop1, HOS15, HP6, HPL1, HSBP, HSFB4, HSP21, HSP23.6-MITO, HSP60, Hsp89.1, HUA2, HXK2, HXK3, HYD1, IAA1, IAA16,
IAA2, IAGLU, IAR4, IBR3, IBS1, IDD5, IDH2, ILL5, IMPA-7, IMPA-8, IMPA-9, IMPL2, IMS1, INDH, INP1, IPMI1, IPT6, ISU1, IYO, J11, JAL22, JMJD5, JR1, JRG21, KAK,
KCR1, KCS7, KEA1, KLCR1, KNAT5, KNU, KOR2, KT5, KTF1, KUP5, LAC17, LACS6, LAP2, LAP3, LARP1b, LAS, LBD11, LBD19, LCAT3, LCB1, LCR38, LEC2, LEJ2, LFY, LHB1B1,
LHB1B2, LHCA1, Lhca6, LHCB2.1, LHCB4.2, LIL3:1, LIL3:2, LIN2, LOG2, LPA1, LPA66, LPP2, LPPbeta, LPPgamma, LpxD1, LpxK, LRL2, LRL3, LSH9, LST8-2, LSU1, LSU3, LSU4, LTL1, LTP12,
LUL2, LUL3, LUL4, LYK2, LYM1, LYM2, MAK10, MAM1, MAML-4, MAN2, MAP1D, MAP2B, MAP65-2, MBD4, MBD7, MBF1C, MC6, MED10A, MEE32, MEE40, MEE44, MEE60, MES10, MES11, MES18,
MGD1, MIF3, MIPS2, MIR156h, MIR166a, MIR166c, MIR172d, MIR824, MIR834, MIR844, MIR847, MK, MKK5, MKK7, MKK8, ML3, MLP28, MLS, MOL1, MOP10, MORF3, MORF6, MOS1, MOS11, MOS6,
MPK20, MPPalpha, MRPL11, MS3, MSH3, MSH7, mtHsc70-1, mtLPD2, MTM1, MTO1, MTO2, MUB4, MURE, MYB1, MYB101, MYB105, MYB119, MYB120, MYB5, MYB64, MYB97, MYBC1, MYC3, NAC006, NAC010,
NAC023, NAC024, NAC057, NAC065, NAC082, NACA2, NAD-ME1, NADP-ME4, NAF1, NAP1;3, NAP1;4, NAP57, NAP7, NAR1, NATA1, NCED5, NDA1, NDB3, NDB4, NdhU, NDT1, NEET, NEF1, NEK3, Nek7,
NET2B, NF-YB11, NF-YB6, NF-YB8, NF-YC1, NF-YC10, NF-YC4, NF-YC7, NFD1, NFD3, NHL25, NIA1, NIC3, NIMIN-2, NIR1, NMD3, NOXY2, NOXY38, NP2, NPL41, NPQ1, NPSN13, NPX1, NRPB7, NRPB8B,
NRPD1A, NSH4, NSL1, NTRA, NTRC, NUDT24, NUDT7, NUDX1, NUDX14, NUDX26, NUP1, OBE2, OEP16-1, OEP6, OFP11, OFP12, OFP16, OFP17, OFP4, OFP6, OGG1, OMR1, ORA47, ORC1B, ORC6,
ORP1C, ORP2B, OSM34, OTC, OTP51, OTP82, OTP84, OTP85, OTP87, OVA4, OVA5, OVA6, OVA9, p24beta2, PAB1, PAB4, PABN1, PAC, PANC, PAO1, PAP15, PAP24, PAP28, PAPS2, PAR2,
PCN, PCR11, PD1, PDE247, PDE320, PDE329, PDE331, PDF1B, PDIL1-4, PDK1, PERK11, PERK12, PERK14, PERK15, PERK5, PERK6, PERK7, PEX1, PGIP2, PGM3, PGP1, PGSIP6, PHB4, PHB7, PHE1,
PHO2, PHOS32, PHT2;1, PHT3;3, PHT4;1, PIL6, PIPK11, PIRL1, PIRL2, PIRL3, PIRL9, PKp3, PKS1, PKS2, PLAT1, PLAT2, PLAT3, PLC2, PLDALPHA2, PLIM2a, PLL5, PLP3b, PLS, PME1, PME38,
PMP22, PMS1, PnsL2, POM1, POR C, PP2-A1, PP2-A2, PPa5, PPR336, PPX1, PRA1.A2, PRA1.B1, PRA1.B2, PRA1.B3, PRA1.B4, PRA1.F1, PRA7, PREP1, PREP2, PRF4, PRK5, PRORP2, PRP1, PRP39-2, PRR2,
PRR7, PRX52, PSAD-2, PSAH2, PSAT1, PSB27, PSB29, PSBO2, PSBP-2, PSBQA, PSBX, PSF2, PSK2, PSK6, PSRP3/1, PSRP4, PTAC16, PTAC3, PTAC4, PUB18, PUB39, PUM20, PUM23, PUP12, PUR ALPHA-1,
PUR7, PYL2, PYL7, PYR6, PyrD, RA-5, RAB28, RAB7B, RABA2b, RABA4a, RABA4C, RABA5b, RABB1a, RABG3B, RABH1c, RAD23A, RAD52-2, RAD54, RALF1, RALFL17, RALFL20, RALFL27, RALFL32, RAN-1, RAP2.11,
RAP2.7, RAPTOR1, RARE1, RBL5, RBL6, RBP31, RBP45B, RBP47A, RBP47C', RECA2, RECQ4A, RECQ4B, REN1, REV3, RFC1, RFNR1, RGF6, RGP3, RGTB2, RGXT1, RH39, RHA2A, RHL41, RHS14, RHS8,
RIC5, RIC7, RIN3, RKD2, RKD4, RLP24, RLP36, RLP48, RLP51, RLP52, RLP55, RLP7, RNS2, ROPGEF8, ROPGEF9, RPA70C, RPB5E, RPE, RPL12-C, RPL24A, RPL4, RPM1, RPN10, RPS17, RR14,
RR17, RR20, RRP41, RS2Z32, RST1, RTL1, RUG3, RWA4, SAP, SARA1A, SBPASE, SCO2, scpl17, scpl28, SCRL22, SCRL23, SDF2, SDG35, SDH4, SDN2, SDR4, SDR5, SE, SEC1A, SECE1,
SEH1H, SELT, SERPIN1, SESA1, SESA3, SHB1, SHOT1, SIEL, SIG4, SIP1, SIS3, SK13, SK21, SK42, SKIP2, SKIP5, SKL1, SKOR, sks8, SLOMO, SMAP2, SmD3, SMO1-2, SMT1, SNF7.1,
SNOR37-2, SNRK2.4, SOL1, SOS2, SOT12, SP1L1, SPIK, SPL5, SPL7, SPL8, SPPL5, SPT1, SQE2, SQP1, SQS1, SR34b, SR45, SR45a, SRF4, SRO3, SRP2, SRPK4, SRS, SRS2, SSP4b,
STN1, STN8, STP6, STRS1, STV1, STY46, SUC5, SUC6, SUC7, SUC8, SUC9, SULA, SULTR4;2, SUS2, SVL4, SVR1, SVR3, SYN1, SYP112, SYP131, TAF12, TAF15b, TAPX, TBL13, TBL19,
TBL20, TBL30, TBL32, TBL4, TBL45, TCP8, TDR1, TED3, TED7, TET12, TET14, TET4, TEX1, TGA4, THH1, THI2.1, THX, Tic20-I, Tic20-II, Tic22-III, Tic22-IV, TIC55-II, TIF3B1, TIM, TIM17-1,
TIM23-1, TIM9, TLP18.3, TLP8, TMN1, TOC64-III, TOC64-V, TOC75-III, TOP1BETA, TOP3A, TOZ, TPI, TPPG, TPR13, TPS02, TRFL4, TRFL7, TRM31, TRM6, TRS120, TRX z, TRX-M4, TRZ3, TSB1, TSC10A,
TT5, TT7, TTL, TTN1, TUA5, U6-29, U60.2F, UBC11, UBC32, UBP11, UBP17, UBP26, UBP7, UBP8, UBQ12, UCP2, UCP3, UF3GT, UGP3, UGT71C2, UGT71C4, UGT72B3, UGT73C6, UGT73D1, UGT74B1,
UGT74E2, UGT74F1, UGT74F2, UGT76C1, UGT76C2, UGT78D2, UGT78D3, UGT84B2, UGT87A2, UKL2, UMAMIT20, VAB1, VAMP711, VAR3, VCL1, VDAC2, VHA-A, VHA-A2, VIP3, VMA10, VPS25, VSR1, VTE5, WAK5, WAVE5,
WDL1, WDR5a, WHY1, WLIM2b, WNK10, WOX1, WOX11, WOX4, WOX7, WPP1, WPP2, WRKY20, WRKY25, WRKY27, WRKY35, WRKY43, WRNEXO, WTF9, WVD2, XCT, XLG2, XRCC2, XTH13, XTH19, XTH21,
XXT4, XYLT, XYP1, YKT61, YLMG1-2, YLS2, YLS8, YSL8, YUC1, Z-ISO, ZCW7, ZFP4, ZFP8, ZIM
